branched-chain-amino-acid:2-oxoglutarate transaminase activity
Candidozyma auris, Gene Ontology annotations

Catalysis of the reaction: a branched-chain amino acid (L-leucine, L-isoleucine and L-valine) + 2-oxoglutarate = L-glutamate + a 2-oxocarboxylate derived from the branched-chain amino acid.

Identifier: GO:0004084
Synonyms: branched-chain amino acid aminotransferase activity; branched-chain-amino-acid transaminase activity
Parent terms: is a amino acid transaminase activity
Child terms with annotated genes: L-leucine:2-oxoglutarate transaminase activity (1); L-valine:2-oxoglutarate transaminase activity (1); L-isoleucine:2-oxoglutarate transaminase activity (1)
Aspect: molecular function
Evidence codes: IEA electronic annotation

Genes annotated directly (1):
- CJI97_001997: enables, IEA

Further genes annotated to more specific terms (1):
B9J08_002453
